catecholamine metabolic process
Sus scrofa, Gene Ontology annotations

The chemical reactions and pathways involving any of a group of physiologically important biogenic amines that possess a catechol (3,4-dihydroxyphenyl) nucleus and are derivatives of 3,4-dihydroxyphenylethylamine.

Identifier: GO:0006584
Synonyms: catecholamine metabolism
Parent terms: is a biogenic amine metabolic process; is a catechol-containing compound metabolic process
Child terms with annotated genes: epinephrine metabolic process (2); norepinephrine metabolic process (5); dopamine metabolic process (9); catecholamine biosynthetic process (8); catecholamine catabolic process (3)
Aspect: biological process
Evidence codes: IBA biological aspect of ancestor; IEA electronic annotation

Genes annotated directly (3):
- COMT (catechol-O-methyltransferase): involved in, IEA
- DBH (dopamine beta-hydroxylase): involved in, IEA
- DDC (dopa decarboxylase): involved in, IBA

Further genes annotated to more specific terms (10):
DAO INSM1 SLC1A1 EDNRA TH TGFB2 GCH1 RNF180 TOMT PNMT
